cytolytic granule
Homo sapiens, Gene Ontology annotations

A specialized secretory lysosome that is present in cells with cytolytic capability such as cytotoxic T lymphocytes and natural killer cells. Cytolytic granules mediate the storage and regulated excretion of lytic molecules for killing of target cells.

Identifier: GO:0044194
Parent terms: is a lysosome
Child terms with annotated genes: cytolytic granule membrane (5); cytolytic granule lumen (2)
Aspect: cellular component
Evidence codes: EXP inferred from experiment; IBA biological aspect of ancestor; IDA direct assay; IEA electronic annotation; ISS sequence or structural similarity

Genes annotated directly (11):
- CALR (calreticulin): located in, EXP PMID:8418194; IEA
- SRGN (serglycin): located in, EXP PMID:11154222; IEA
- STXBP2 (syntaxin binding protein 2): located in, IDA PMID:19804848
- GZMH (granzyme H): located in, EXP PMID:23269243; IEA
- NKG7 (natural killer cell granule protein 7): located in, ISS; IEA
- GZMB (granzyme B): located in, EXP PMID:1985927; IDA PMID:24088571; EXP PMID:8258716; IEA
- GNLY (granulysin): colocalizes with, IDA PMID:9756476; IBA
- PRF1 (perforin 1): located in, EXP PMID:20038786; IDA PMID:24088571; IDA PMID:9756476; ISS; 1 more
- TIAL1 (TIA1 cytotoxic granule associated RNA binding protein like 1): located in, EXP PMID:1326761; IEA
- RNF19B (ring finger protein 19B): is active in, IBA
- SERPINB1 (serpin family B member 1): located in, EXP PMID:23269243; IEA

Genes annotated directly: located in, IEA (4):
- ELANE (elastase, neutrophil expressed)
- GZMA (granzyme A)
- LAMP1 (lysosome associated membrane protein 1)
- MPO (myeloperoxidase)

Further genes annotated to more specific terms (2):
ARL8B, KIF5B
